Gene list: fus
Organism: Homo sapiens
Source: Harmonizome dataset GeneRIF Biological Term Annotations
Set type: biological term
Association: gene-biological term associations from literature-supported statements describing functions of genes
Measurement: association by literature curation
FUS RNA binding protein. This gene encodes a multifunctional protein component of the heterogeneous nuclear ribonucleoprotein (hnRNP) complex. The hnRNP complex is involved in pre-mRNA splicing and the export of fully processed mRNA to the cytoplasm. This protein belongs to the FET family of RNA-binding proteins which have been implicated in cellular processes that include regulation of gene expression, maintenance of genomic integrity and mRNA/microRNA processing. Alternative splicing results in multiple transcript variants. Defects in this gene result in amyotrophic lateral sclerosis type 6. [provided by RefSeq, Sep 2009] (NCBI Entrez Gene Database, 2521)

Genes (25):
ANG AR ATM ATXN2 CD40 CREB3L1 CREB3L2 CXCL8 DDIT3 EWSR1 FUS HDAC1 PARP1 PLEC PRMT1 PRMT8 SLC16A2 SOD1 SOD2 SS18L1 TAF15 TARDBP TNPO1 TNPO2 VAPB
